Gene set: ARX human tf ARCHS4 coexpression
Species: Homo sapiens
Database: Enrichr library ARCHS4 TFs Coexp
Set type: genes whose expression correlates most with the named gene across public RNA-seq samples
Resource: http://amp.pharm.mssm.edu/archs4

Genes (299):
ZFHX4, DLX2, NREP, RIN2, NKX2-2, RP11-307A17.2, TMEM8B, TTR, ZNF536, MAGED4B, BEX1, FNBP1L, GIPR, ATP6V1G1, COA3, GPR27, MORN3, NBDY, KCNMB2, NICN1, KCNA5, UBE2D4, ETFBKMT, SLC7A14, MTMR7,
SSTR2, CBR4, ELAVL4, NLGN4Y, TOX3, RFX6, PROX1, ALG9, ROBO2, GPR119, CORIN, LRRC49, SKA2, SCGN, ETFRF1, ARFGEF3, ZNF713, MEX3A, BEX3, DZIP3, TAS2R4, GSTA4, CEP126, PLCE1, ANKRD36C,
SCG5, PTBP2, REEP1, WBP4, GAD1, SLC36A4, ABI2, NEUROD1, FAP, QPCT, RNFT2, PCDH17, SSX2IP, NEK1, TMEM17, TMEM169, ANKRD26, RIMBP2, SP9, ZNF846, PTPRN, CHGB, ERLN, RGS7, FXYD6-FXYD2,
RGPD5, MLLT11, SCG3, GNG2, KCND3, CADPS, FAR2P2, PTPRN2, UBE2QL1, DMRTA2, RGS17, ZNF835, RGS4, TCEAL7, SPCS1, TMEM176B, SNTG1, TUBB2B, HS6ST3, PFN2, POU3F4, PCSK2, CSRNP3, TMEM236, WNT4,
SCOC, EFNB3, GABARAPL2, MDS2, DFFB, ASXL3, DPYSL2, ARMH4, RP11-69M1.4, TUBA1A, ZNF620, SFT2D3, FAM167A, SSTR3, TMSB15A, GAD2, SCG2, MYEF2, TMEM59, MRLN, RUFY3, ARL3, CYSTM1, EPHX4, LYSMD1,
RP11-385J1.3, ARL6IP1P2, BBIP1, CACNB2, CRYBA2, RP11-460G11.2, ZNF382, DPYSL5, EGR4, GLS, TCF4, TUSC3, ENPP2, NPAS3, SERF1A, DEPP1, LRCH2, POU3F3, CD200, ZBTB8B, DNAJC12, CNTN4, BTF3L4, ERO1B, ZNF454,
JAKMIP2, CFC1B, AC110926.4, RAB3B, NDUFC1, MMP16, SMDT1, NOL4, C18orf32, HUNK, RIC3, PEMT, MOB1B, PACRG, LHX6, AKAP9, TTC3, MIA2, UCN3, NOS2P3, KCNK3, SSR4, MRPL42, CPE, BAZ2B,
RP11-700P18.2, CDO1, MPPED2, PDE4C, CLHC1, ZDHHC8BP, MEAF6, OTUD6A, PTGES3L, THAP5, NDUFA5, KLHL7, BORCS7, NUDT3, ZNF292, ETNK1, ZBED11, RP11-1264N5.1, ACYP1, PRELID2, MTATP8P2, SETBP1, TM4SF4, CDKL2, AADAT,
ISL1, BEX5, CSNK1A1, FAXC, PHKG1, AC007906.1, SAMD5, ZNF91, HCAR1, CCDC88A, BEX4, PTPRO, ZNF429, ZNF791, ELL2, FAR2P3, SLC30A8, NAA20, SYT17, DLX5, PDE1A, SLC7A2, DLX1, STMN1, CALM2,
PPM1K, PXYLP1, GCH1, SCN3A, MAP2, FZD3, VSTM2A, JPT1, SERF1B, SCRN3, DCDC1, XKR5, PAK3, MOB4, CIMIP2C, PRLHR, CNTN1, MAGI2, DAAM1, FAM110B, TMED4, ST18, POU6F2, FOXA2, NXPH1,
CBX5, EGR1, CEP15, ZNF674, CMTM8, RNASEK, RIIAD1, KCNH6, UGGT2, SOX6, SOX4, CXXC4, CRMP1, GC, ELAPOR1, AKAIN1, BMERB1, FGF12, NRXN3, SOX11, LDOC1, GRIA3, DYNC2LI1, CFC1, FXYD6,
IER3IP1, PAM, SUZ12P1, FOXG1, FYB2, GDAP1, PAX6, NCAM1, MAPK10, C2CD4A, TRIM2, KLHL28, ZNF969P, NT5DC3, SLC38A4, ZKSCAN1, BEX2, ZC2HC1A, COX17, LRTM1, RBM43P1, NPFFR1, HEPACAM2, GRM7
